# ZNF132 (zinc finger protein 132)

Organism: Homo sapiens
Source: ChEA3 tissue library, skin
Content: genes co-expressed with the factor in samples of this tissue

Co-expressed genes (300):
AC009474.1, RP11-132J14.3, CASP5, SPATA46, PTGES3P4, RPL26P9, RP11-27I1.6, RP11-344N17.9, FAM8A6P, AC004987.9, ALG1L8P, RP11-576N17.4, CLK2P1, RP11-365D23.2, FAHD2P1, RP3-418A9.3, PFN1P11, RP11-350E12.5, RP11-584P21.4, AP001258.5, HMGB3P9, CTC-512J14.1, MKRN6P, TRAPPC2P2, TRAJ23,
RPL23AP50, CYP24A1, ERMAP, RNF17, CTD-2290P7.1, TIMM9P1, RFESDP1, AC005838.2, ZNF879, GOLGA6L16P, RPL34P21, RAB5CP1, RP11-435F17.3, RP11-344N17.11, CTD-2233C11.3, LIG4, RPL23AP63, RP11-122L4.2, RP11-169K17.2, RP11-501C14.9, METTL24, RP11-85D18.1, ATP5MGP4, RP11-269G24.7, RP5-874C20.8,
BMS1P13, ACRV1, PHB1P4, SETP4, RP11-326C3.16, RP11-744H18.1, HARS2, RP4-800M22.4, ATE1OSP, NRBF2P1, HSPE1P27, RP11-72B4.2, AC074121.4, RP3-363L9.1, RPL31P3, RP5-1053E7.3, RP11-382M14.1, RP11-2H8.4, DDIAS, CCL7, RP11-79L9.2, SFTPD, HMGB3P26, HMGB3P30, CALHM3,
RP4-654H19.2, HNRNPA1P64, FRAT1, MTND1P15, ALG1L15P, RP11-498D10.8, RP11-317G22.2, MEIOB, TUBA8, TAS2R20, LYPLA1P2, EXOSC3P2, RP11-70F11.2, FRMD5, FAHD2CP, ZNF30, NAP1L1P2, EEF1DP7, AC018892.9, RP11-115C21.4, BRS3, WDR44, RP11-1021N1.1, ARMC7, RP11-90H3.2,
RP11-266L9.4, PRR13P1, RPSAP55, ZNF586, LINC02572, ATP5MFP3, ADAM18, MTCO3P13, SNCAIP, HMGA1P3, PLCL1, RP4-728D4.3, GSTM4, SLC4A4, RP11-493L12.6, OGG1, RP11-69M1.4, RP11-463D19.2, AC007237.2, FMO4, RP11-734C14.2, FAM53A, RP11-271K11.5, MSANTD2, RP1-309K20.6,
MORN1, POLR2C, PFN1P10, RP11-133N21.7, AC114737.3, EIF4A1P7, NDUFA9P1, FECH, FAM204CP, SETP8, RP11-318C24.1, FDPSP6, AGPAT1, VLDLR, BMP8A, AP5M1, AQP11, CTD-2207L17.1, AC108039.3, RP11-11C20.1, RPL18AP8, KLHL10, RP3-391O22.3, NSFP1, PALB2,
RP11-188I24.1, RFESD, RP11-136C24.3, ZNF174, PAFAH2, RPS7P4, CCT6B, ADPRM, TTC8, DCAF4L1, ZNF438, KIAA1755, ALDH1A1, CH17-262O2.1, RPL23AP12, CCT6A2P, CHORDC2P, MYL12BP2, ZGLP1, PPIEL, SMYD5, RP11-551L14.8, ZNF230, RNF14, ASNSD1,
ATXN7L2, RP11-445P17.5, PIGM, RP11-107F6.4, AC023908.1, SLC17A4, RP11-69M1.3, LL0XNC01-116E7.4, ULBP2, HMGB1P14, TIGD6, MB21D2, RP11-793H13.10, NOAZFP, OSTCP1, RP11-684B2.3, RP5-854E16.2, CTSE, SHMT1P1, CHRM2, RPL30P12, RP11-626A5.2, NBPF13P, SLC38A4, S100A11P1,
RPL23AP28, C18ORF21, RP11-578F21.3, CTD-2576D5.2, IQCB1, RPL21P133, TMEM260, TIMM8AP1, RP11-101P17.14, GTF2IP23, PARP4P1, NPIPB8, GS1-531I17.2, RP11-317N8.4, RP11-44N12.4, RP11-490G8.1, ACTG1P12, MMEL1, RP11-497K15.1, SLC25A14, GYG1P1, RP11-215P8.1, NOXRED1, WHAMMP3, CTD-2342I9.1,
HMGB1P45, TTLL11, HMGN1P4, GTF3C3, CRACD, PSMC3IP, ST13P5, CTB-88F18.3, OXCT1, ZNF668, OCLM, HSPB1P1, AC002519.6, AJM1, TIMM21, ZNF266, ZNF252P, CTD-2528L19.3, RNF7P1, SLC67A1-AS, RUNX1T1, SRP68P2, RPL23AP53, HMGB3P11, HNRNPA1P39,
ZNF672, TAS2R31, CAMKK2, RP11-165N19.2, IPO8P1, RPL23AP25, BICC1, COPS5P1, ZNF839P1, PSME3IP1, RP11-706O15.8, UBE2E3, RPL18P10, MAP7D3, COX4I1P2, NUTF2, ACTR3C, USP40, TLDC2, CTNNAL1, RP11-525G12.1, AC092933.3, RPL23AP49, KCTD2, SLC35G6,
RP11-145E5.5, RP11-673D15.8, RPL7P18, POLR2B, AP3S2, ASS1P9, RP3-468K18.6, DUXA, DDX19A, TRIM21, SEC61A2, TAS2R43, AHCYP7, COQ5, RPP25L, CTD-2331H12.8, NLRP14, HNRNPKP2, PWP1, SLX9P1, RPL12P21, RP11-254G11.1, RAB8A, VN1R2, AC019097.7
